Compound: acetazolamide
Species: Homo sapiens
Database: DSigDB
Evidence: ChEMBL activity

Targets (3):
- AQP4 (aquaporin 4)
- MMP12 (matrix metallopeptidase 12)
- MMP2 (matrix metallopeptidase 2)
